Organism: Homo sapiens
Source: Harmonizome dataset DGIdb Drug Targets 2026
Set type: drug
Association: protein-drug associations by data aggregation and curation
Measurement: association by data aggregation

Genes (22):
PAK1 AURKB CSNK1D MAP4K2 MST1R MAP4K5 MAP4K4 CHEK2 BLK LYN ERBB4 LCK AURKA PDGFRA BTK RET FLT4 FLT1 PDGFRB KDR FLT3 EGFR

Gene set: BARASERTIB-HQPA
Link: https://dgidb.org/results?searchType=drug&searchTerms=BARASERTIB-HQPA
